# transforming growth factor beta receptor signaling pathway

Organism: Bos taurus
Source: Gene Ontology annotations
Aspect: biological process
Evidence codes: IBA biological aspect of ancestor; IEA electronic annotation; ISS sequence or structural similarity

The series of molecular signals initiated by an extracellular ligand binding to a transforming growth factor beta receptor on the surface of a target cell, and ending with the regulation of a downstream cellular process, e.g. transcription.

Genes annotated directly (7):
- ACVR1 (activin A receptor type 1): involved in, IBA; IEA; ISS
- CDKN2B (cyclin dependent kinase inhibitor 2B): involved in, ISS
- HPGD (15-hydroxyprostaglandin dehydrogenase): involved in, ISS
- ITGB5 (integrin subunit beta 5): involved in, IEA; IBA
- TGFB1 (transforming growth factor beta 1): involved in, IBA; IEA; ISS
- TGFB2 (transforming growth factor beta 2): involved in, ISS; IBA
- TGFBR1 (transforming growth factor beta receptor 1): involved in, ISS; IBA

Genes annotated directly: involved in, IBA; IEA (8):
- ACVRL1 (activin A receptor like type 1)
- FOXH1 (forkhead box H1)
- GCNT2 (glucosaminyl (N-acetyl) transferase 2)
- LTBP3 (latent transforming growth factor beta binding protein 3)
- SMAD1 (SMAD family member 1)
- SMAD2 (SMAD family member 2)
- SMAD3 (SMAD family member 3)
- ZFYVE9 (zinc finger FYVE-type containing 9)

Genes annotated directly: involved in, IEA (16):
CDH5, ENG, JUN, ZYX, NLK, FOS, STAT3, ARRB2, SRC, TGFBR3, SMAD7, TGFBR2, SIRT1, APPL2, LRRC32, FSHB

Genes annotated directly: involved in, IBA (8):
CITED2, MSTN, SMAD9, GDF11, RGCC, SMAD4, SMAD5, WFIKKN2

Identifier: GO:0007179
Synonyms: TGF-beta receptor signaling pathway; TGF-beta receptor signalling pathway; TGFbeta receptor signaling pathway; TGFbeta receptor signalling pathway; transforming growth factor beta receptor signalling pathway
Parent terms: is a transforming growth factor beta receptor superfamily signaling pathway; part of cellular response to transforming growth factor beta stimulus
